phyllotactic patterning
Arabidopsis thaliana, Gene Ontology annotations

The radial pattern formation process that results in the formation of plant organs (leaves or leaf-like structures) or flower primordia around a central axis.

Identifier: GO:0060771
Parent terms: is a radial pattern formation
Child terms with annotated genes: leaf phyllotactic patterning (6); flower phyllotactic patterning (1)
Aspect: biological process
Evidence codes: IBA biological aspect of ancestor; IGI genetic interaction; IMP mutant phenotype

Genes annotated directly (4):
- AIL7 (AINTEGUMENTA-like 7): acts upstream of or within, IGI with AIL6, AIL5 PMID:21700457
- AT2G46640 (NAD-dependent protein deacetylase HST1-like protein): acts upstream of or within, IMP PMID:23663106 | involved in, IBA
- AIL5 (AINTEGUMENTA-like 5): acts upstream of or within, IGI with AIL6, AIL7 PMID:21700457
- AIL6 (AINTEGUMENTA-like 6): acts upstream of or within, IGI with AIL5, AIL7 PMID:21700457

Further genes annotated to more specific terms (4):
- ABCB19 (ATP binding cassette subfamily B19)
- AT3G26610 (Pectin lyase-like superfamily protein)
- CTF7 (protein CTF7)
- PHOT1 (phototropin 1)
